Organism: Homo sapiens
Source: IntOGen compendium of mutational cancer drivers

Drivers (72):
- AKAP9 (A-kinase anchoring protein 9): loss of function, (6% of 33 samples, HARTWIG_WGS_HNSC_2023)
- SMARCA4 (SWI/SNF related BAF chromatin remodeling complex subunit ATPase 4): loss of function, (25% of 12 samples, CBIOP_WXS_HNSC_VALLEN_2018); (5% of 110 samples, CPTAC_WXS_HNSC_2020)
- RB1 (RB transcriptional corepressor 1): loss of function, (3% of 502 samples, TCGA_WXS_HNSC)
- TP63 (tumor protein p63): loss of function, (6% of 70 samples, CBIOP_WXS_HNSC_BROAD)
- ARID2 (AT-rich interaction domain 2): loss of function, (4% of 502 samples, TCGA_WXS_HNSC)
- RAC1 (Rac family small GTPase 1): activating, (2% of 502 samples, TCGA_WXS_HNSC)
- HLA-B (major histocompatibility complex, class I, B): loss of function, (3% of 502 samples, TCGA_WXS_HNSC)
- BIRC6 (baculoviral IAP repeat containing 6): activating, (17% of 12 samples, CBIOP_WXS_HNSC_VALLEN_2018)
- FBLN2 (fibulin 2): loss of function, (2% of 502 samples, TCGA_WXS_HNSC)
- MAPK1 (mitogen-activated protein kinase 1): loss of function, (2% of 502 samples, TCGA_WXS_HNSC)
- LRP1B (LDL receptor related protein 1B): loss of function, (9% of 33 samples, HARTWIG_WGS_HNSC_2023) | activating, (14% of 56 samples, PCAWG_WGS_HEAD_SCC) | ambiguous mode, (19% of 502 samples, TCGA_WXS_HNSC)
- MPL (MPL proto-oncogene, thrombopoietin receptor): ambiguous mode, (1% of 502 samples, TCGA_WXS_HNSC)
- FBXW7 (F-box and WD repeat domain containing 7): loss of function, (6% of 502 samples, TCGA_WXS_HNSC)
- NFE2L2 (NFE2 like bZIP transcription factor 2): activating, (6% of 70 samples, CBIOP_WXS_HNSC_BROAD); (6% of 502 samples, TCGA_WXS_HNSC)
- CTNNA2 (catenin alpha 2): activating, (8% of 110 samples, CPTAC_WXS_HNSC_2020)
- CASP8 (caspase 8): loss of function, (5% of 110 samples, CPTAC_WXS_HNSC_2020); (11% of 56 samples, PCAWG_WGS_HEAD_SCC); 2 more
- KDM5C (lysine demethylase 5C): loss of function, (4% of 56 samples, PCAWG_WGS_HEAD_SCC)
- TGFBR2 (transforming growth factor beta receptor 2): loss of function, (5% of 110 samples, CPTAC_WXS_HNSC_2020); (4% of 502 samples, TCGA_WXS_HNSC)
- FAT3 (FAT atypical cadherin 3): loss of function, (10% of 502 samples, TCGA_WXS_HNSC)
- CYLD (CYLD lysine 63 deubiquitinase): loss of function, (2% of 502 samples, TCGA_WXS_HNSC)
- CIITA (class II major histocompatibility complex transactivator): loss of function, (4% of 56 samples, PCAWG_WGS_HEAD_SCC)
- NOTCH1 (notch receptor 1): loss of function, (24% of 33 samples, HARTWIG_WGS_HNSC_2023); (18% of 110 samples, CPTAC_WXS_HNSC_2020); 3 more
- HRAS (HRas proto-oncogene, GTPase): activating, (5% of 56 samples, PCAWG_WGS_HEAD_SCC); (6% of 70 samples, CBIOP_WXS_HNSC_BROAD); 1 more
- SETD1B (SET domain containing 1B, histone lysine methyltransferase): activating, (12% of 33 samples, HARTWIG_WGS_HNSC_2023)
- FAT1 (FAT atypical cadherin 1): loss of function, (15% of 33 samples, HARTWIG_WGS_HNSC_2023); (16% of 110 samples, CPTAC_WXS_HNSC_2020); 3 more
- B2M (beta-2-microglobulin): activating, (4% of 56 samples, PCAWG_WGS_HEAD_SCC); (1% of 502 samples, TCGA_WXS_HNSC)
- ELK4 (ETS transcription factor ELK4): activating, (17% of 12 samples, CBIOP_WXS_HNSC_VALLEN_2018)
- PTEN (phosphatase and tensin homolog): loss of function, (6% of 70 samples, CBIOP_WXS_HNSC_BROAD); (2% of 502 samples, TCGA_WXS_HNSC)
- RHOA (ras homolog family member A): loss of function, (2% of 502 samples, TCGA_WXS_HNSC)
- CSMD3 (CUB and Sushi multiple domains 3): activating, (25% of 12 samples, CBIOP_WXS_HNSC_VALLEN_2018); (18% of 56 samples, PCAWG_WGS_HEAD_SCC) | loss of function, (18% of 110 samples, CPTAC_WXS_HNSC_2020); (19% of 502 samples, TCGA_WXS_HNSC)
- SMAD4 (SMAD family member 4): loss of function, (3% of 502 samples, TCGA_WXS_HNSC)
- BRCA2 (BRCA2 DNA repair associated): loss of function, (6% of 70 samples, CBIOP_WXS_HNSC_BROAD)
- TP53 (tumor protein p53): loss of function, (55% of 33 samples, HARTWIG_WGS_HNSC_2023); (65% of 110 samples, CPTAC_WXS_HNSC_2020); 3 more | activating, (17% of 12 samples, CBIOP_WXS_HNSC_VALLEN_2018)
- NSD1 (nuclear receptor binding SET domain protein 1): loss of function, (8% of 110 samples, CPTAC_WXS_HNSC_2020); (4% of 56 samples, PCAWG_WGS_HEAD_SCC); 2 more
- CTCF (CCCTC-binding factor): loss of function, (5% of 56 samples, PCAWG_WGS_HEAD_SCC)
- MIB2 (MIB E3 ubiquitin protein ligase 2): loss of function, (2% of 110 samples, CPTAC_WXS_HNSC_2020)
- KIF5B (kinesin family member 5B): activating, (1% of 502 samples, TCGA_WXS_HNSC)
- TRRAP (transformation/transcription domain associated protein): activating, (5% of 502 samples, TCGA_WXS_HNSC)
- CREBBP (CREB binding lysine acetyltransferase): loss of function, (7% of 70 samples, CBIOP_WXS_HNSC_BROAD); (6% of 502 samples, TCGA_WXS_HNSC)
- CCND1 (cyclin D1): loss of function, (2% of 110 samples, CPTAC_WXS_HNSC_2020)
- ACVR1 (activin A receptor type 1): activating, (1% of 502 samples, TCGA_WXS_HNSC)
- ROS1 (ROS proto-oncogene 1, receptor tyrosine kinase): loss of function, (6% of 70 samples, CBIOP_WXS_HNSC_BROAD)
- FGFR3 (fibroblast growth factor receptor 3): activating, (5% of 56 samples, PCAWG_WGS_HEAD_SCC); (2% of 502 samples, TCGA_WXS_HNSC)
- PRKCB (protein kinase C beta): activating, (3% of 70 samples, CBIOP_WXS_HNSC_BROAD)
- RASA1 (RAS p21 protein activator 1): loss of function, (3% of 502 samples, TCGA_WXS_HNSC)
- CHD4 (chromodomain helicase DNA binding protein 4): loss of function, (17% of 12 samples, CBIOP_WXS_HNSC_VALLEN_2018)
- EP300 (EP300 lysine acetyltransferase): loss of function, (17% of 12 samples, CBIOP_WXS_HNSC_VALLEN_2018); (5% of 56 samples, PCAWG_WGS_HEAD_SCC); 1 more
- ASXL1 (ASXL transcriptional regulator 1): loss of function, (3% of 502 samples, TCGA_WXS_HNSC)
- KMT2C (lysine methyltransferase 2C): loss of function, (7% of 502 samples, TCGA_WXS_HNSC)
- NF2 (NF2, moesin-ezrin-radixin like (MERLIN) tumor suppressor): loss of function, (1% of 502 samples, TCGA_WXS_HNSC)
- GATA2 (GATA binding protein 2): ambiguous mode, (1% of 502 samples, TCGA_WXS_HNSC)
- PTPRT (protein tyrosine phosphatase receptor type T): activating, (7% of 56 samples, PCAWG_WGS_HEAD_SCC)
- MYH9 (myosin heavy chain 9): loss of function, (4% of 56 samples, PCAWG_WGS_HEAD_SCC) | activating, (4% of 502 samples, TCGA_WXS_HNSC)
- SDCBP (syndecan binding protein): loss of function, (5% of 110 samples, CPTAC_WXS_HNSC_2020)
- AJUBA (ajuba LIM protein): loss of function, (5% of 502 samples, TCGA_WXS_HNSC)
- CDKN2A (cyclin dependent kinase inhibitor 2A): activating, (9% of 33 samples, HARTWIG_WGS_HNSC_2023) | loss of function, (15% of 110 samples, CPTAC_WXS_HNSC_2020); (14% of 56 samples, PCAWG_WGS_HEAD_SCC); 2 more
- HLA-A (major histocompatibility complex, class I, A): loss of function, (3% of 110 samples, CPTAC_WXS_HNSC_2020); (5% of 56 samples, PCAWG_WGS_HEAD_SCC); 1 more
- NOTCH2 (notch receptor 2): loss of function, (5% of 110 samples, CPTAC_WXS_HNSC_2020); (7% of 70 samples, CBIOP_WXS_HNSC_BROAD); 1 more
- KDM6A (lysine demethylase 6A): loss of function, (3% of 502 samples, TCGA_WXS_HNSC)
- NCOR1 (nuclear receptor corepressor 1): loss of function, (3% of 502 samples, TCGA_WXS_HNSC)
- SETDB1 (SET domain bifurcated histone lysine methyltransferase 1): loss of function, (6% of 33 samples, HARTWIG_WGS_HNSC_2023)
- MB21D2 (Mab-21 domain containing 2): loss of function, (2% of 502 samples, TCGA_WXS_HNSC)
- MYH11 (myosin heavy chain 11): loss of function, (9% of 33 samples, HARTWIG_WGS_HNSC_2023)
- FAM135B (family with sequence similarity 135 member B): loss of function, (7% of 110 samples, CPTAC_WXS_HNSC_2020) | activating, (11% of 502 samples, TCGA_WXS_HNSC)
- PIK3R1 (phosphoinositide-3-kinase regulatory subunit 1): loss of function, (2% of 502 samples, TCGA_WXS_HNSC)
- CSF3R (colony stimulating factor 3 receptor): activating, (1% of 502 samples, TCGA_WXS_HNSC)
- DDX3X (DEAD-box helicase 3 X-linked): loss of function, (4% of 70 samples, CBIOP_WXS_HNSC_BROAD)
- ZMYM3 (zinc finger MYM-type containing 3): activating, (2% of 502 samples, TCGA_WXS_HNSC)
- KMT2D (lysine methyltransferase 2D): loss of function, (15% of 33 samples, HARTWIG_WGS_HNSC_2023); (17% of 12 samples, CBIOP_WXS_HNSC_VALLEN_2018); 4 more
- PIK3CA (phosphatidylinositol-4,5-bisphosphate 3-kinase catalytic subunit alpha): activating, (8% of 110 samples, CPTAC_WXS_HNSC_2020); (21% of 56 samples, PCAWG_WGS_HEAD_SCC); 2 more
- BRD4 (bromodomain containing 4): activating, (17% of 12 samples, CBIOP_WXS_HNSC_VALLEN_2018)
- NF1 (neurofibromin 1): loss of function, (6% of 70 samples, CBIOP_WXS_HNSC_BROAD)

Gene list: Driver genes in HNSC
Parent terms: is a Cancer driver genes, all tumour types
